# GUCY2D (guanylate cyclase 2D, retinal)

Organism: Homo sapiens
Source: KEA3, STRING.bind library
Content: physical partners from STRING

Interacting proteins (85):
POLR1F POLR3H NME4 ADCY5 PDE6B ADCY9 PDE2A GUCY1A1 POLR3C GUCY2C POLR2I POLR1C POLR3A POLR1E POLR2E POLR3G POLR3F POLR2J ADCY6 POLR3B NPR2 POLR3E NME2 POLR2A POLR3GL
PDE1B ADCY2 NME3 PDE4D GUCA1C ADCY1 NME6 ENPP3 ENTPD1 POLR1B GUCY1B1 PDE1A PDE10A POLR1A POLR2F PDE4A PDE6C PKLR ENTPD8 POLR2K PDE6G PDE3A PDE1C PDE11A ADCY3
S100B ADCY7 POLR3K ENTPD3 NME1 GUCY1A2 PDE4B A1BG-AS1 POLR2J3 POLR2G PDE5A GUCA1B PDE6D NPR1 GUCY2F POLR2L PDE6A PDE6H PDE9A AK9 NME7 ADCY4 POLR3D POLR2B POLR2D
NME1-NME2 PKM POLR1D ADCY8 POLR2C GUCA1A ENPP1 POLR1H PDE3B POLR2H
